Organism: Homo sapiens
Source: miEAA, miRTarBase mature

microRNAs (1):
- hsa-miR-615-3p

microRNA set: RNF25
